# Familial hypocalciuric hypercalcemia

Organism: Homo sapiens
Source: Enrichr library Rare Diseases AutoRIF Gene Lists
Set type: genes associated with a disease
Resource: https://amp.pharm.mssm.edu/geneshot/

Genes (45):
- CYP24A1 (cytochrome P450 family 24 subfamily A member 1)
- GCM2 (GCM transcription factor 2)
- CGA (glycoprotein hormones, alpha polypeptide)
- GAN (gigaxonin)
- GNRHR (gonadotropin releasing hormone receptor)
- GNA11 (G protein subunit alpha 11)
- OSCAR (osteoclast associated Ig-like receptor)
- PTHLH (parathyroid hormone like hormone)
- AUH (AU RNA binding methylglutaconyl-CoA hydratase)
- P2RY12 (purinergic receptor P2Y12)
- FURIN (furin, paired basic amino acid cleaving enzyme)
- MBP (myelin basic protein)
- INS (insulin)
- KCNJ5 (potassium inwardly rectifying channel subfamily J member 5)
- RET (ret proto-oncogene)
- CA2 (carbonic anhydrase 2)
- MEN1 (menin 1)
- CDKN1B (cyclin dependent kinase inhibitor 1B)
- CCND1 (cyclin D1)
- TRPV5 (transient receptor potential cation channel subfamily V member 5)
- AIDA (axin interactor, dorsalization associated)
- GPR35 (G protein-coupled receptor 35)
- GDA (guanine deaminase)
- VDR (vitamin D receptor)
- CDC73 (cell division cycle 73)
- CARS1 (cysteinyl-tRNA synthetase 1)
- HPRT1 (hypoxanthine phosphoribosyltransferase 1)
- GLA (galactosidase alpha)
- RHO (rhodopsin)
- GPRC6A (G protein-coupled receptor class C group 6 member A)
- JUND (JunD proto-oncogene, AP-1 transcription factor subunit)
- ECD (ecdysoneless cell cycle regulator)
- AP2S1 (adaptor related protein complex 2 subunit sigma 1)
- FAU (FAU ubiquitin like and ribosomal protein S30 fusion)
- SPINK1 (serine peptidase inhibitor Kazal type 1)
- FGF23 (fibroblast growth factor 23)
- GHRH (growth hormone releasing hormone)
- NPS (neuropeptide S)
- CASR (calcium sensing receptor)
- PTH (parathyroid hormone)
- VIT (vitrin)
- MAL (mal, T cell differentiation protein (MAL blood group))
- MYC (MYC proto-oncogene, bHLH transcription factor)
- LARS1 (leucyl-tRNA synthetase 1)
- NPSR1 (neuropeptide S receptor 1)
